Organism: Homo sapiens
Source: Enrichr library GO Biological Process 2026
Set type: genes annotated to a Gene Ontology biological process
Resource: http://www.geneontology.org/

Genes (9):
- DSG2 (desmoglein 2)
- TBX5 (T-box transcription factor 5)
- JUP (junction plakoglobin)
- DSP (desmoplakin)
- PKP2 (plakophilin 2)
- GJA5 (gap junction protein alpha 5)
- TNNI3K (TNNI3 interacting kinase)
- DSC2 (desmocollin 2)
- CTNNA3 (catenin alpha 3)

Gene list: Bundle of His Cell to Purkinje Myocyte Communication (GO:0086069)
